RIBR(WBbt:0003942)
Caenorhabditis elegans, WormEnrichr library Anatomic Associations WormBase 2018

Set type: genes associated with an anatomical structure

Genes (21):
acr-16, aptf-1, cho-1, coel-1, dop-5, dop-6, egl-4, flp-20, mgl-3, rig-6, ser-4, snf-11, sto-3, tax-6, unc-17, unc-25, unc-29, unc-46, unc-47, unc-9, zig-5
